Organism: Homo sapiens
Source: Enrichr library DisGeNET
Set type: genes associated with a disease
Resource: https://www.disgenet.org

Genes (25):
NR2E3 KIF11 PDE6D RXYLT1 POMT1 POMGNT2 GUCY2D LARGE1 PTPRC FKTN CLTA COL2A1 B3GALNT2 POMK TSPAN12 FOXE3 POMT2 FKRP NDP COL4A1 CRPPA B4GAT1 POMGNT1 MPDZ DAG1

Gene list: Retinal Dysplasia
